# ZNF404 (zinc finger protein 404)

Organism: Homo sapiens
Source: ChEA3 tissue library, lymphatic
Content: genes co-expressed with the factor in samples of this tissue

Co-expressed genes (300):
MCMDC2, C2orf92, PIGBOS1, ZNF596, ACYP2, C10orf143, ARHGEF38, AC008132.13, ZNF383, NOS2P3, TMEM260, AC093642.5, BRD3OS, ZNF345, ZNF529, R3HDM2, TPTEP1, ZNF605, TMEM191C, ZNF286B, AC213203.1, SNAPC5, KIF27, RP1-37E16.12, RP11-58E21.1,
NSUN6, NKAPP1, CCDC192, DUSP19, TSSK2, IQCH, RP11-6L6.2, NBDY, RPSAP41, TPTE2P2, SLC71A3P, LINC00674, EMG1, PAIP2, UBE2Q2P1, HLA-L, ALG14, RP4-614O4.11, RP11-467J12.4, AC092651.1, MISFA, ZNF761, SUGT1P3, LASP1NB, ZNF718,
SIAH1, SUGT1, HCG22, RP11-145E5.5, ZFP90, CASP8AP2, VMA12, RP11-113C12.4, TEX21P, RP11-43F13.1, RP11-113D6.10, ERICH6, DET1, MBLAC1, TMEM231, TIMM23B, ZNF969P, AC018804.6, CHRNB2, RPL23AP87, DCAF8L2, RP11-795F19.5, FER1L5, DCP1A, ABHD11,
ZNF550, ZNF22, RFPL3S, RXYLT1, SLC25A24P1, DNAAF4, CTD-2666L21.1, PARGP1, ZNF518A, ADCY10P1, RP11-84A14.6, RP11-504P24.3, MDP1, LRRC74BNL, MTERF1, SMIM10L2B, ARMH4, CSNK1G1, ZC3H10, RP11-128B16.5, RP11-295P9.13, ZNF154, LRRC7, SUZ12P1, ZNF778,
CCDC180, AC096579.13, MRPL35P3, RP11-495P10.10, ZDHHC4, UBE2L4, RPL23AP1, AC007875.2, TBC1D26, AC009120.3, THUMPD3, ODAD1, RP11-252A24.2, HSFY2, PSPC1P1, AC092835.2, FAM161B, RP11-274B21.13, PDXDC2P, TRPC5OS, MRPS31, CHMP4A, TRGV1, FAM238A, PKD2L2,
RP11-141C7.2, BMS1P4, GS1-259H13.13, MED4, CWC15, AC016582.2, LRRC8B, RFX4, CTD-2313N18.7, ZNF232, DEFB109D, C16orf82, CTD-2547E10.6, RP11-402G3.5, TZMP1, RP1-302G2.5, ANKRD18CP, RP11-382B18.5, WASHC2EP, BMS1P7, PGBD4P3, RP11-303G3.6, RPL23AP53, AC010980.2, TSSK1B,
MRPS31P5, GFOD3P, SMURF2P1, PPP1R2B, ZNF23, AC004381.8, SMIM2, CXorf51B, RP5-937E21.8, SSUH2, HMGB3P20, RP11-505K9.4, AC005779.2, ENPP7P4, TMEM265, RP3-511B24.5, CCDC200, INHCAP, ERCC4, CATSPERZ, RP11-111F5.5, VPS11, NR2E3, NUPR2, CST13P,
RP11-123K3.4, H2BC1, RP3-465N24.5, MIPEPP3, PDZK1P1, BRI3BP, RP11-643G16.4, RP11-402G3.3, ERVK3-1, SPNS1, LRRC37BP1, AC010547.9, FBXO24, HCG27, DEFB109B, PPP1R2, POLR1HASP, TUBA3C, NBPF5P, PFN1P4, TPTE, SRP54-AS1, RNY4P13, MRPS31P4, XX-FW81066F1.2,
RPS21P4, ALG1L2, RP1-172N19.1, RP11-343C2.7, TRGV2, OR7E47P, SUGT1P1, ATE1OSP, RNASE11, ESRRAP2, RP11-885B4.2, ZNF891, CD99P1, RP11-262H14.11, STRIP1, TDH, BDNF, SAPCD1, CDIPTOSP, CDK3, INCA1, RP11-27I1.4, BMS1, ENPP7P1, BMS1P3,
UCHL3, FAM236A, THTPA, RP11-6B6.3, CCDC179, RP11-106M3.2, RP11-15H20.8, EIF4ENIF1, CCDC150P1, ZNF839, RP11-756A22.7, SERGEF, GPR79P, PPP1R2P1, RP11-23J9.6, LA16C-306E5.2, RP11-73B2.6, FUT4, BMS1P2, CTB-161M19.2, KCNJ13, CCDC197, RP13-33H18.1, RP11-453E17.3, NPPA,
NOL12, RP11-407P15.1, RP11-392E22.5, RP11-574E24.3, RP11-343C2.9, ANKRD20A5P, RP11-50E11.2, SLITRK5, ANKRD18A, RP11-119D9.4, POM121L9P, GNRHR, EYA4, GLUD1P2, CEP164P1, CCDC196, WASHC2FP, RP11-690I21.3, ZCCHC18, DONSON, HEATR4, AC000095.12, PFN1P3, FAM182B, CROCCP3,
RP11-89K11.1, RIOX1, SUGT1P2, RP11-55J15.2, TRIM26BP, GAPDHS, AC097374.2, RP11-108M9.5, RPL23AP34, TEN1-CDK3, ZBTB45P1, SPTLC1P1, AC005154.7, TARDBP, GPS2, FIGNL2, GCSHP3, RP11-475I24.9, RP11-369J21.13, ALX3, PRIM2, ADAM7, RP11-206L10.8, WEE2, OR5BK1P
